Disease: type 1 diabetes mellitus 2
Species: Rattus norvegicus
Database: Alliance of Genome Resources disease annotations
Description: A type 1 diabetes mellitus that has material basis in autosomal dominant inheritance of mutation of the INS gene on chromosome 11p15.5.
Identifier: DOID:0110741
Synonyms: IDDM2; insulin-dependent diabetes mellitus 2; T1D2
Parent terms: is a autosomal dominant disease; is a inherited metabolic disorder; is a type 1 diabetes mellitus
Evidence codes: IEA electronic annotation

Associated genes (4):
- Hk2 (hexokinase 2): implicated via orthology, IEA based on Hk2 (Mmu)
- Igf2 (insulin-like growth factor 2): implicated via orthology, IEA based on Igf2 (Mmu)
- Ins1 (insulin 1): implicated via orthology, IEA based on INS (Hsa)
- Ins2 (insulin 2): implicated via orthology, IEA based on INS (Hsa)
